# ARID5A (AT-rich interaction domain 5A)

Organism: Homo sapiens
Source: ChEA3 tissue library, breast
Content: genes co-expressed with the factor in samples of this tissue

Co-expressed genes (300):
CX3CL1, RALGDS, CIC, STAC2, LTBP3, TLE2, NISCH, RAB11B, SUN2, CBX7, WDTC1, PLEKHA4, POLRMT, TMCO4, ARHGEF10L, PIP5K1C, MYH11, STAT5A, FZD7, LTBP4, AHDC1, ZDHHC1, WDR81, MAP1S, HDAC5,
SLC27A1, SYNM, TMEM259, EFS, WDR6, LIMS2, SIX5, DCHS1, LTBP2, FHIP2B, SHC2, TUBGCP6, IRS2, LMOD1, NCKAP5L, TPPP, TRABD2B, NFIC, PPP1R12C, SCAP, ARHGEF40, MIB2, PKD1, SOX10, MAP3K6,
NDRG2, NCOR2, LZTS2, NR4A1, ZSCAN18, ZYX, ACTA2, CNN1, SPPL2B, ZNF865, ARVCF, EGR1, ARHGEF17, FZR1, SORBS3, SBNO2, CAMTA2, TNS2, MED16, SKI, FCGBP, VPS51, OBSL1, BTBD2, NOTCH3,
HDAC7, ABHD17A, ZNF358, ATN1, MAU2, FES, SRF, DAB2IP, RNPEPL1, TYK2, PLEKHM2, ARMC5, MGRN1, PLEKHH3, CSRP1, SBF1, CAPN10, TGFB1I1, RP11-1212A22.1, ENTREP1, ZSWIM4, SCRN2, HPS1, NGFR, NOP53,
RP11-958N24.1, TBC1D17, TNXB, D2HGDH, AL513122.2, RASIP1, DUSP8, PALD1, NEURL4, INTS1, TSPOAP1, USP20, AK5, SGSM2, FKBP8, LYNX1, AQP1, PNPLA2, MAP3K11, TECPR1, GNA11, LAMB2, RERE, TSC2, PNMA8B,
NOTCH4, STAT6, APBB1, RP11-514P8.6, PIGR, RP11-949J7.8, ECE1, MED25, HSPG2, ABTB1, RNF31, TNRC18, TNFRSF14, GRAMD1A, RAB43, PHF1, CASKIN2, MEGF6, EML3, SOCS3, RASA4B, C17orf107, PDLIM3, SYNPO, CDC42EP1,
MIER2, PLD2, PKD1P6, JUN, ADGRA2, AGRN, XAB2, ANKRD65, MAN2C1, SPHK2, ENG, STAB1, ARSA, TNK2, CTBP1, ZNF219, DENND2B, LRP5, SH2D3C, PNPLA7, TAGLN, TESK1, LMF2, IRF2BP1, AC255361.1,
LRP3, TMEM8B, PBXIP1, OBSCN, MIDN, FBXW4, ATG2A, FAAP100, PICK1, BBS1, RP5-1187M17.10, MAFK, COL18A1, PHRF1, PCSK7, SYMPK, CCDC9, PODNL1, DGCR2, ZNF853, ARHGEF15, ZBTB4, APBB3, H6PD, GNG7,
TBKBP1, RASL12, GAA, MIGA2, MXD4, TRIM8, NES, KANK3, ABCA7, SGSM3, AGAP3, VWF, SNRNP70, PER2, TLE5, MFGE8, CEP170B, MAP2K7, LZTR1, CABIN1, SNAPC4, VILL, EGR2, DMWD, CLCN7,
SEMA6C, TAF1C, TSHZ2, ZBTB48, FLYWCH1, RGMA, MAPKBP1, ARAP1, TNS1, AC138969.4, FCGRT, RAPGEF1, AKAP17A, CRACR2B, WNK2, ADCY4, LENG8, MYO15B, RAB3IL1, SF3A2, ADAMTS10, HSPA12B, PKD1P1, LMF1, GHDC,
NUCB1, WDR13, PTPN23, PPP1R12B, ZC3H7B, CXXC1, USP19, KIT, SIDT2, SLC22A17, BOC, GDPD5, NACAD, HLA-E, PRAG1, CROCC, MINK1, PLXNB2, HIP1R, SLC12A7, FOS, VWA1, RAI2, PPAN-P2RY11, PALM,
CALCOCO1, PAK4, TAB1, RHOT2, NUMA1, PIGQ, RFX1, LRCH4, ZBTB22, PML, ECHDC2, KRABD3, SLC38A10, AL049829.1, JMJD7-PLA2G4B, SCAMP4, LRP10, TNFSF12, PLXNB1, RBPMS, TIE1, CSNK1G2, ARHGEF25, MAPK8IP3, IRX1
